Organism: Mus musculus
Source: Alliance of Genome Resources curated wild-type expression
Aspect: anatomical structure

Genes expressed here (5):
- Slc17a5 (solute carrier family 17 (anion/sugar transporter), member 5): (TS28, immunohistochemistry) PMID:16023578
- Gpr26 (G protein-coupled receptor 26): (TS28, RNA in situ) PMID:17363172
- Med1 (mediator complex subunit 1): (TS28, RNA in situ) PMID:12270043
- Bsg (basigin): (TS28, RNA in situ) PMID:9572580
- Lrrk2 (leucine-rich repeat kinase 2): (TS28, RNA in situ) PMID:20403420

Structure: anterior cortical amygdaloid nucleus
Identifier: EMAPA:35128
Parent terms: is a amygdaloid nucleus; part of amygdala
